Organism: Homo sapiens
Source: Alliance of Genome Resources disease annotations
Evidence codes: IAGP association of genotype and phenotype; IEA electronic annotation

Associated genes (1):
- NTRK1 (neurotrophic receptor tyrosine kinase 1): implicated via orthology, IEA based on Ntrk1 (Mmu) | implicated, IAGP

Disease: congenital insensitivity to pain with anhidrosis
A hereditary sensory and autonomic neuropathy characterized by insensitivity to pain and anhidrosis that has material basis in homozygous or compound heterozygous mutation in the NTRK1 gene on chromosome 1q23.
Identifier: DOID:0070146
Synonyms: CIPA; congenital pain insensitivity with anhidrosis; congenital sensory neuropathy with anhidrosis; familial dysautonomia type II; hereditary sensory and autonomic neuropathy 4; hereditary sensory and autonomic neuropathy IV
Parent terms: is a hereditary sensory and autonomic neuropathy; is a autosomal recessive disease; is a anhidrosis; is a Congenital Pain Insensitivity
